# LINC00891

Organism: Homo sapiens
Source: Enrichr library lncHUB lncRNA Co-Expression
Set type: genes whose expression correlates most with the named gene across public RNA-seq samples
Resource: https://amp.pharm.mssm.edu/lnchub/

Genes (100):
APLP2 ARMCX2 ARMCX3 ATP13A4 BMAL1 CAV2 CCR9 CD1A CD1B CD1C CD1E CD3D CD3E CLIC2 CLIP4 COL8A1 CRYGN CTNNAL1 CTSB DAPK2 DCSTAMP DOCK9 DTX4 DUSP6 ECRG4
ENTPD1 FNBP1 FRMD3 GABRB2 GGA2 GRAP2 HEG1 IKZF2 INMT INPP5K ITGA9 JCAD LBH LCA5 LCN12 LINC02881 LMO3 LONRF2 LPAR5 MEGF9 MGAT4C MSN MUC15 NAB2 NHSL2
NKX2-1 NOD1 NPC2 NPNT OR4D6 PDE5A PIK3IP1 PLPP3 PROS1 PSMB11 PTCRA PTPRM RAB27A RAPGEF3 RBMS2 RBMS3 RFTN1 RNASEH2B RNF146 RTL4 RXRG SFTA3 SH2D1A SH3BGRL2 SHE
SHROOM4 SLC17A5 SLC27A6 SLC34A2 SNX1 SNX25 SNX5 SPRING1 SSBP2 ST3GAL5 SYF2 TCERG1L TCF7 TG TMEM243 TRAK2 TRAT1 TRPC5 TSHR VSTM4 WDR86 ZBED2 ZBTB4 ZNF430 ZNF431
